Compound: droxidopa
Species: Homo sapiens
Database: DrugCentral

Targets (10):
- ADRA1A (adrenoceptor alpha 1A): agonist; mechanism of action; gpcr
- ADRA1B (adrenoceptor alpha 1B): agonist; mechanism of action; gpcr
- ADRA1D (adrenoceptor alpha 1D): agonist; mechanism of action; gpcr
- ADRA2A (adrenoceptor alpha 2A): agonist; mechanism of action; gpcr
- ADRA2B (adrenoceptor alpha 2B): agonist; mechanism of action; gpcr
- ADRA2C (adrenoceptor alpha 2C): agonist; mechanism of action; gpcr
- ADRB1 (adrenoceptor beta 1): agonist; mechanism of action; gpcr
- ADRB2 (adrenoceptor beta 2): agonist; mechanism of action; gpcr
- ADRB3 (adrenoceptor beta 3): agonist; mechanism of action; gpcr
- CHRM1 (cholinergic receptor muscarinic 1): antagonist; pKi 7.1; gpcr
